# PMC6292077-13287 2018 1091 MOESM1 ESM.docx-4-LHX2 LHX2

Organism: Homo sapiens
Source: Enrichr library Rummagene transcription factors
Set type: gene sets mined from supplementary tables of open-access papers
Resource: https://rummagene.com/

Genes (29):
BMPR1A, BMPR1B, CCND1, CDC25B, CDH2, GAD1, GAP43, GFAP, GLI2, HES1, HES5, HEY2, IKZF1, MAP2, NEFH, NOTCH1, PAX2, PAX6, PTCH1, PTEN, RAX, RBFOX3, REST, SIX3, SIX6,
SOX2, SOX9, SUFU, VSX2

Study: PMC6292077
